25-hydroxycholesterol 7-alpha-hydroxylase activity
Mus musculus, Gene Ontology annotations

Catalysis of the reactions: 25-hydroxycholesterol + O2 + reduced [NADPH--hemoprotein reductase] = 7alpha,25-dihydroxycholesterol + H+ + H2O + oxidized [NADPH--hemoprotein reductase]. Also converts (25R)-cholest-5-ene-3beta,26-diol to (25R)-cholest-5-en-3beta,7alpha,26-triol.

Identifier: GO:0033783
Parent terms: is a steroid 7-alpha-hydroxylase activity; is a oxidoreductase activity, acting on paired donors, with incorporation or reduction of molecular oxygen, reduced flavin or flavoprotein as one donor, and incorporation of one atom of oxygen
Aspect: molecular function
Evidence codes: EXP inferred from experiment; IEA electronic annotation; ISO sequence orthology

Genes annotated directly (1):
- Cyp7b1 (cytochrome P450, family 7, subfamily b, polypeptide 1): enables, EXP PMID:10748047; EXP PMID:11067870; EXP PMID:9144166; EXP PMID:9295351; 2 more
